# Idiopathic Pulmonary Fibrosis

Organism: Homo sapiens
Source: DisGeNET, curated associations
Class: Disease or Syndrome

Associated genes (21):
- SFTPA2 (surfactant protein A2): score 0.74; CTD, GENOMICS_ENGLAND, ORPHANET, UNIPROT; 2 papers
- MUC5B (mucin 5B, oligomeric mucus/gel-forming): score 0.70; CTD, GENOMICS_ENGLAND, ORPHANET; 3 papers
- DSP (desmoplakin): score 0.66; CTD, ORPHANET; 1 papers
- RTEL1 (regulator of telomere elongation helicase 1): score 0.63; CTD, ORPHANET; 1 papers
- SFTPC (surfactant protein C): score 0.60; CTD, ORPHANET; 1 papers
- TERT (telomerase reverse transcriptase): score 0.60; CTD, ORPHANET; 5 papers
- TERC (telomerase RNA component): score 0.58; CTD, ORPHANET; 4 papers
- SFTPA1 (surfactant protein A1): score 0.57; GENOMICS_ENGLAND, ORPHANET; 2 papers
- PARN (poly(A)-specific ribonuclease): score 0.55; CTD, ORPHANET; 1 papers
- FAM13A (family with sequence similarity 13 member A): score 0.51; CTD, ORPHANET; 1 papers
- ATP11A (ATPase phospholipid transporting 11A): score 0.50; CTD, ORPHANET; 1 papers
- STN1 (STN1 subunit of CST complex): score 0.50; CTD, ORPHANET; 1 papers
- DPP9 (dipeptidyl peptidase 9): score 0.50; CTD, ORPHANET; 1 papers
- STAT3 (signal transducer and activator of transcription 3): score 0.36; CTD; 1 papers
- WNT5A (Wnt family member 5A): score 0.33; CTD; 1 papers
- ABCA3 (ATP binding cassette subfamily A member 3): score 0.32; ORPHANET; 1 papers
- HIF1A (hypoxia inducible factor 1 subunit alpha): score 0.32; CTD; 1 papers
- MMP3 (matrix metallopeptidase 3): score 0.32; CTD; 1 papers
- PLAU (plasminogen activator, urokinase): score 0.32; CTD; 1 papers
- ESR1 (estrogen receptor 1): score 0.31; CTD; 1 papers
- GPER1 (G protein-coupled estrogen receptor 1): score 0.30; CTD; 1 papers

UMLS: C1800706
